Organism: Homo sapiens
Source: Human Protein Atlas

Genes (74):
- ADGRG5 (adhesion G protein-coupled receptor G5)
- B3GAT1 (beta-1,3-glucuronyltransferase 1)
- BCL11B (BCL11 transcription factor B)
- CARD11 (caspase recruitment domain family member 11)
- CARMIL2 (capping protein regulator and myosin 1 linker 2)
- CCL4 (C-C motif chemokine ligand 4)
- CCL5 (C-C motif chemokine ligand 5)
- CD244 (CD244 molecule)
- CD247 (CD247 molecule)
- CD3E (CD3 epsilon subunit of T-cell receptor complex)
- CD5 (CD5 molecule)
- CD6 (CD6 molecule)
- CD7 (CD7 molecule)
- CD96 (CD96 molecule)
- CIITA (class II major histocompatibility complex transactivator)
- CTSW (cathepsin W)
- CX3CR1 (C-X3-C motif chemokine receptor 1)
- DEF6 (DEF6 guanine nucleotide exchange factor)
- DTHD1 (death domain containing 1)
- EOMES (eomesodermin)
- FASLG (Fas ligand)
- FCRL3 (Fc receptor like 3)
- FCRL6 (Fc receptor like 6)
- GBP5 (guanylate binding protein 5)
- GNLY (granulysin)
- GPR174 (G protein-coupled receptor 174)
- GZMA (granzyme A)
- GZMB (granzyme B)
- GZMH (granzyme H)
- GZMM (granzyme M)
- HLA-DMB (major histocompatibility complex, class II, DM beta)
- HLA-DOA (major histocompatibility complex, class II, DO alpha)
- HLA-DQA1 (major histocompatibility complex, class II, DQ alpha 1)
- HSH2D (hematopoietic SH2 domain containing)
- IKZF3 (IKAROS family zinc finger 3)
- IL2RB (interleukin 2 receptor subunit beta)
- ITGAL (integrin subunit alpha L)
- ITGB7 (integrin subunit beta 7)
- ITK (IL2 inducible T cell kinase)
- KLRB1 (killer cell lectin like receptor B1)
- KLRD1 (killer cell lectin like receptor D1)
- KLRK1 (killer cell lectin like receptor K1)
- LCK (LCK proto-oncogene, Src family tyrosine kinase)
- LTB (lymphotoxin beta)
- LY9 (lymphocyte antigen 9)
- NCR3 (natural cytotoxicity triggering receptor 3)
- NKG7 (natural killer cell granule protein 7)
- P2RY10 (P2Y receptor family member 10)
- PLCH2 (phospholipase C eta 2)
- PRF1 (perforin 1)
- PTPN7 (protein tyrosine phosphatase non-receptor type 7)
- PYHIN1 (pyrin and HIN domain family member 1)
- RUNX3 (RUNX family transcription factor 3)
- SAMD3 (sterile alpha motif domain containing 3)
- SEPTIN1 (septin 1)
- SH2D1A (SH2 domain containing 1A)
- SH2D1B (SH2 domain containing 1B)
- SKAP1 (src kinase associated phosphoprotein 1)
- SLAMF7 (SLAM family member 7)
- SLFN12L (schlafen family member 12 like)
- SP140 (SP140 nuclear body protein)
- SYTL1 (synaptotagmin like 1)
- TBC1D10C (TBC1 domain family member 10C)
- TBX21 (T-box transcription factor 21)
- TIGIT (T cell immunoreceptor with Ig and ITIM domains)
- TMEM156 (transmembrane protein 156)
- TRAF3IP3 (TRAF3 interacting protein 3)
- TRBC1 (T cell receptor beta constant 1)
- TRDC (T cell receptor delta constant)
- TRGC1 (T cell receptor gamma constant 1)
- TRGC2 (T cell receptor gamma constant 2)
- ZAP70 (zeta chain of T cell receptor associated protein kinase 70)
- ZBP1 (Z-DNA binding protein 1)
- ZNF831 (zinc finger protein 831)

Gene class: Heart muscle - T-cells (cell type enriched in tissue)
